Disease: osteogenesis imperfecta type 7
Species: Rattus norvegicus
Database: Rat Genome Database disease ontology annotations
Description: An osteogenesis imperfecta that has material basis in mutation in the CRTAP gene on chromosome 3p22.
Identifier: DOID:0110337
Synonyms: OI2B; OI7; OI, Type VII; Osteogenesis imperfecta, perinatal lethal, autosomal recessive; osteogenesis imperfecta, type 2B; osteogenesis imperfecta, type IIB
Parent terms: is a autosomal recessive disease; is a osteogenesis imperfecta
Evidence codes: ISO sequence orthology; ISS sequence or structural similarity

Genes annotated directly (1):
- Crtap (cartilage associated protein): ISO from CTD; ISO from OMIM; ISO from ClinVar PMID:16199547; 1 more
